microRNA set: GO0000083 regulation of transcription involved in g1 s phase of mitotic cell cycle
Species: Homo sapiens
Database: miEAA, miRWalk GO mature

microRNAs (67):
- hsa-miR-132-3p
- hsa-miR-675-5p
- hsa-miR-151a-5p
- hsa-miR-212-3p
- hsa-miR-194-5p
- hsa-miR-15a-5p
- hsa-miR-425-5p
- hsa-miR-142-3p
- hsa-miR-151a-3p
- hsa-miR-16-5p
- hsa-let-7b-5p
- hsa-miR-130b-3p
- hsa-miR-99a-5p
- hsa-miR-149-5p
- hsa-miR-30c-5p
- hsa-miR-100-5p
- hsa-miR-484
- hsa-miR-103a-3p
- hsa-miR-361-3p
- hsa-miR-93-5p
- hsa-miR-342-5p
- hsa-miR-21-5p
- hsa-miR-31-5p
- hsa-miR-28-5p
- hsa-miR-137-3p
- hsa-miR-342-3p
- hsa-miR-185-5p
- hsa-miR-335-5p
- hsa-miR-424-5p
- hsa-miR-30a-5p
- hsa-miR-92b-3p
- hsa-miR-20a-5p
- hsa-let-7a-5p
- hsa-miR-193b-3p
- hsa-miR-155-5p
- hsa-miR-501-5p
- hsa-miR-195-5p
- hsa-miR-197-3p
- hsa-miR-26b-5p
- hsa-miR-15b-5p
- hsa-miR-615-3p
- hsa-miR-106a-5p
- hsa-miR-186-5p
- hsa-miR-92a-3p
- hsa-miR-106b-5p
- hsa-miR-18a-5p
- hsa-miR-320a-3p
- hsa-miR-124-3p
- hsa-miR-590-3p
- hsa-miR-98-5p
- hsa-miR-663a
- hsa-miR-18a-3p
- hsa-miR-125b-5p
- hsa-miR-192-5p
- hsa-miR-193a-3p
- hsa-miR-24-3p
- hsa-miR-455-3p
- hsa-miR-769-5p
- hsa-miR-34a-5p
- hsa-miR-107
- hsa-miR-17-5p
- hsa-miR-196a-5p
- hsa-miR-215-5p
- hsa-miR-26a-5p
- hsa-let-7g-5p
- hsa-miR-503-5p
- hsa-miR-23b-3p
